Disease: mitochondrial complex V (ATP synthase) deficiency nuclear type 4B
Species: Homo sapiens
Database: Rat Genome Database disease ontology annotations
Description: A mitochondrial complex V (ATP synthase) deficiency nuclear type 4 characterized by onset at birth of horizontal and vertical nystagmus, abnormal primitive reflexes, and tonus dysregulation, followed by fatal encephalopathy that has material basis in autosomal recessive inheritance.
Identifier: DOID:0070462
Synonyms: MC5DN4B; mitochondrial complex V (ATP synthase) deficiency, nuclear type 4B, encephalopathic type
Parent terms: is a autosomal recessive disease; is a mitochondrial complex V (ATP synthase) deficiency nuclear type 4
Evidence codes: IAGP association of genotype and phenotype

Genes annotated directly (1):
- ATP5F1A (ATP synthase F1 subunit alpha): IAGP from OMIM; IAGP from ClinVar PMID:25741868
